# Ece1

Organism: Mus musculus
Source: miEAA, miRTarBase mature

microRNAs (6):
- mmu-miR-24-3p
- mmu-miR-339-3p
- mmu-miR-466d-5p
- mmu-miR-466i-5p
- mmu-miR-466k
- mmu-miR-466l-5p
